Transcription factor: PRDM6 (PR/SET domain 6)
Species: Homo sapiens
Database: ChEA3 tissue library, breast
Content: genes co-expressed with the factor in samples of this tissue

Co-expressed genes (299):
MYH4, ACTN3, ATP2A1, NEB, ACTG1P12, MYH6, FABP3P2, ACTC1, MYH8, PYGM, ORC2, CCNB1IP1P3, SLC22A20P, BBS5, AMDHD1, RP11-744H18.1, RP11-404K5.2, RNASE10, C20orf144, CFAP97D1, LCA5L, OR5AP2, TTN, ZNF253, RP11-379K17.5,
LMNTD1, AC013399.3, PABIR3, DCX, PHLPP2, NKAPP1, STKLD1, ESRRAP2, INSL6, WDR59, RP11-480I12.2, FUT1, OR2T27, TBC1D30, PPP1R12BP1, ZNF28, DGKE, MSANTD1, R3HDML, POLR2D, RP11-641C17.2, TRIM24, DPY19L3, ATP5PBP7, ZNF726,
AP006285.1, AP006285.2, AC136289.1, METTL6, CCDC27, RP5-961K14.2, RPS11P6, SLC25A15P4, ENPP6, TBPL2, RP11-359H18.2, ATF7IP2, HSCB, MARCHF10, EML1, GAPDHP51, ZNF321P, NRXN3, AQP2, ZNF791, SLC24A4, CD160, RP11-565P22.6, DHODH, ZNF799,
SEC11A, TSSC2, FAM221A, RP11-757O6.6, ZSWIM5, RP11-307A17.2, ALOX15, ERBB4, GREB1L, AC005722.4, HAMP, TBL1X, ASB11, SUGT1P3, CKM, SPATA31E2P, DMC1, ATP6V1G1P7, MYH1, ACBD7, KIF5C, PDE4C, ELOCP33, FAM135B, TYW5,
PKD2L2, NAV3, AKAP5, QNG1, TUNAR, INIP, CLUHP10, CHEK2, MCM10, ALDOAP1, ZNF100, PSD2, AIMP1P1, SPIN2A, PANK1, RP11-959I15.1, DHRS4, ZNF625, FRG2EP, KRT18P6, RPS7P9, AKR1B1P8, RP11-763B22.11, KRT42P, TIAM1,
GTPBP10, OR56A4, ZNF725P, AP000936.5, RP5-935K16.2, AC026248.1, NAP1L6P, ZNF847P, DNAJA1P6, TAS2R43, MRPL50P1, NCR2, CSNK1A1P3, RP11-536P16.5, RP11-688D15.2, RP11-193H5.9, PTP4A1P7, RP11-29B11.5, NDUFA5P9, AE000659.41, MAS1LP1, XXBAC-BPG13B8.11, TRAV15, GAB4, RIPK3,
RP11-79P5.10, OR9I3P, AC004854.5, IL4, AP000641.1, RP11-506B6.7, RP11-203I2.2, CT476828.11, CT476828.22, BOLA2P2, UPRT, RP11-673D15.8, DHRS4L1, ACTG1P10, SPIN2B, AC073135.3, LILRP1, KRT18P51, TRPM7, RP11-170L3.7, RP11-551L14.4, USP6, LA16C-3G11.7, GAPDHP50, AC079448.1,
RP11-114G11.3, TAF8, HNMT, HMGN2P11, KRT18P33, ZNF483, TRIM34, DEPDC4, DTWD2, ABAT, HNRNPA3P5, FBLN7, LARGE1, CTC-539A10.7, KRT18P22, DACT3, SCN10A, RP3-509I19.1, HEMK2, CTA-242H14.1, ZNF208, RTN3P1, AC136352.3, ZNF567, RP11-209M4.1,
METTL2A, SYAP1, ARMS2, FRG2B, RP11-616M22.10, ZNF596, SPPL2A, GNAT1, KRT18P7, SERPINH1P1, RNF11P2, PIF1, ZNF772, AL137860.1, OR5AK3P, RP11-193H5.7, RP11-1109M24.14, RNASEL, CTD-2192J16.17, ZNF681, KRT18P37, BEST1, C2CD3, HNRNPA3P12, MAGEB6,
MOBP, MS4A5, OPRD1, POFUT3, OR10D4P, RP11-429P3.2, AC069542.1, RP4-701O16.5, ECD, TAAR2, ZAN, EFL1P1, MYT1L, MORN4, C1QA, PCDHA10, ENO3, FRG2C, CLUHP5, RP11-301G23.1, GIMAP1, ITIH6, SYF2P2, GPR139, RNGTTP1,
KCNK12, RPSAP23, RASGRP3, HAVCR1, BNIP3P37, SPATA22, P2RX4, DHRS4L2, TSLIG3C, UNC45B, MTRNR2L13, ST18, CCDC170, SF3A3P1, CALN1, RP11-365F18.3, TRMT2B, RP11-270F18.2, FUNDC2, OR7D2, CEND1, NDE1P2, CICP13, PNLIP, AC016712.1,
AC114812.9, PHTF1, SRL, NDUFB9P2, KICS2, ST13P15, SLC36A3, TIMM23B, ZNF555, GABRG3, TSHZ1, RGR, CCDC125, KCNN3, MSI2, NTSR2, ALG1L1P, MTCYBP14, EPHA5, GPR83, CCDC83, SH3BP5, RP11-809N15.3, C10orf143
